# X-linked spasticity-intellectual disability-epilepsy syndrome

Organism: Homo sapiens
Source: GenCC gene-disease validity submissions

Genes (1):
- ARX (aristaless related homeobox): supportive (x-linked, Orphanet) PMID:12177367

Identifier: MONDO:0017856
